Organism: Homo sapiens
Source: ChEA3 tissue library, retina
Content: genes co-expressed with the factor in samples of this tissue

Co-expressed genes (300):
SH2B2, RP11-335E14.1, TOR2A, DPY19L2P3, VPS37D, AC004945.1, TNRC18P1, FGF8, PCDHGB8P, RPL17P19, RP11-108M11.3, AP000925.2, OTUD4P1, PHB1P13, AC130709.1, TRAPPC14, AC073109.2, ANKRD39, RP11-673D15.7, TMEM256P2, KCNG3, ZNRF2P2, MIIP, RP11-20P5.2, CBX5P1,
PCDHGB9P, RP11-216N14.5, ILF2P1, SCAND3P1, RP11-57B24.2, PHB1P6, HMGB1P41, CCNH, RIMBP3B, SCNN1D, RP11-57B24.1, BEND3, RP11-144C15.1, RP11-598O12.1, RP11-445J14.1, PGAM1P9, RP11-712B9.6, DUSP8P5, H4C6, H1-10, AC006994.1, MAMDC4, RP11-100G15.12, ATP1B1P1, RPS27P16,
SAMM50P1, MRPL22P1, CTD-2339M3.1, TRPM5, RP11-144C15.2, PPP1R26P1, RP11-768G7.1, SLC2A3P4, VENTXP7, RP11-357G3.1, ACKR5, COX7CP1, RP11-974F13.5, BMP8A, SUMO4, IFNK, CASTOR2, RP11-311B14.1, BTF3P12, RPS3AP42, RP11-486G15.1, RP11-225N10.3, RP11-218C23.1, PRDX2P1, AC092881.1,
HMGN2P30, TAS1R3, SNRPGP18, FBXL14, ANGPTL3, HMGN2P38, RP11-73E6.2, RP11-10G15.4, BOLA2P3, C1orf159, TNPO1P1, MRPS21P3, RP11-87N24.1, OSBPL9P4, CTAGE14P, CTD-2146O16.1, PSAPL1, RP11-15B24.3, H2BC3, NDUFB4P2, AF131215.1, BICD2, RP11-477E3.2, SEC14L1P1, CTD-2381F24.1,
TEX55, HSPA8P19, RELT, GS1-165B14.2, RP11-46A10.6, RP11-648L3.1, SBNO1, RP11-420K10.1, AC159540.14, RP11-174F8.1, ATP6V1G1P4, CTC-303L1.1, RP11-631M6.3, AC092798.2, SACS, KRT18P63, AC140076.1, RP11-183E9.2, RP3-415N12.1, FNTAP2, RP11-393I2.2, RP3-509L4.3, NPM1P41, C7orf25, RP11-373N22.4,
RP11-342L8.2, RP11-112L18.1, PCNAP1, RP11-119F7.3, PIGFP2, RP11-576C12.1, RP11-98H4.1, SEPTIN7P6, UBE2L2, RP5-837I24.1, ATG12P2, AC019070.1, TAS2R64P, RP4-566D2.1, PRDX2P3, MAPRE1P1, YBX1P3, PTP4A1P6, SBF1P1, THAP12P2, RP11-95P9.1, TAS2R13, RP11-131K17.1, RAD17P2, SPATA4,
RP3-354N19.3, RP11-744O11.2, RP11-767N6.2, ZNF367, MCCD1, KCTD10P1, SUMO2P16, ANKRD36C, RP11-972L6.2, TCL1A, AC073410.1, AC073052.1, PRH1-PRR4, TIGD5, HMX1, CCDC142, RPL18P10, ACTG1P18, RP5-837I24.5, AC018463.4, NTAN1P2, RPL23AP34, HES5, DCD, RP11-98H4.4,
RPL7L1P8, IFIT1B, RPL12P29, TAS2R46, SLC2A3P2, TAS2R18P, KRT17P8, CTB-179I1.1, B3GNT4, RP4-730K3.3, PVRIG, RP11-718B12.5, AC018712.2, RP11-65E10.1, HSPD1P11, RP11-568G11.4, H4C5, RPS7P15, KDM2B, CXCR6, GAPDHP42, RP11-631M21.7, RP11-52I18.1, ACNATP, RP11-317B17.4,
PNPT1P1, RP11-521A24.1, GARIN6, GPR171, PDSS1P1, RP11-764I5.1, CARD9, ZNF696, AC004985.12, TAS2R31, GPR22, H1-2, AC069063.2, RP11-606P2.1, AP004289.2, RPL21P32, RP11-46A10.8, RP11-780M14.1, RP11-484D2.3, RP11-116O11.2, SMARCE1P1, RP4-633I8.3, RPL3P6, CTB-179I1.2, AC009274.6,
MRPL35P1, RP11-497H16.5, CTD-2530H12.5, PHB1P4, RBM15, PRSS48, JKAMPP1, DNAJA1P5, AC092664.1, C11orf16, GRPEL2, NDUFB11P1, RP11-154D3.1, DUTP7, NDUFB4P6, VENTXP6, MAPK6P3, RP11-820K3.4, RP11-317F20.2, RP11-380G5.3, SPINK7, RP11-408A13.2, KBTBD12, OR2L9P, TAS2R19,
RP11-477L16.2, KRT8P29, RP11-114M5.1, LAGE3P1, RP11-209D20.2, RP11-351O1.4, RP11-723O4.6, GS1-115G20.2, RP11-307N16.6, CTD-2301A4.3, AC002429.4, H2BC18, RP11-337A23.5, RP11-677N16.1, EEF1A1P32, AC003989.4, TAS2R3, RP11-485C11.1, RP11-608O8.2, FABP7P1, RP11-688H10.1, RP11-569A2.2, MAK16, C1GALT1P1, AC007394.3,
RBBP4P2, GBX2, TAS2R12P, ZNRF2, OGFOD2, TMEM14EP, RP5-916O11.3, RP11-427P5.2, SENP5, RPL7P7, HADHAP1, RP11-62E14.2, RP5-849H19.2, AC007000.10, RP1-134O19.3, RP11-598P20.3, RP11-203L2.3, CLDN20, DDX10P1, RP11-451H23.1, FIGNL2, RP11-532F6.2, TPT1P10, TAF9BP1, RP11-731D1.1

Transcription factor: HES4 (hes family bHLH transcription factor 4)
